Organism: Bos taurus
Source: Gene Ontology annotations
Aspect: biological process
Evidence codes: IEA electronic annotation; ISS sequence or structural similarity

Genes annotated directly (1):
- MPI (mannose phosphate isomerase): involved in, ISS; IEA

GO term: mannose to fructose-6-phosphate catabolic process
The chemical reactions and pathways in which mannose, the aldohexose manno-hexose, is converted to fructose-6-phosphate.
Identifier: GO:0061611
Synonyms: mannose metabolism to fructose-6-phosphate
Parent terms: is a fructose 6-phosphate metabolic process; is a mannose catabolic process
